Organism: Homo sapiens
Source: DisGeNET, all sources
Class: Disease or Syndrome

Score 0.3 or more (23):
BDKRB1, BDKRB2, CNR1, GRM1, GRM2, GRM3, GRM4, GRM5, KCNC4, KDR, MT-CO3, NPY, NPY2R, P2RX4, P2RX7, SLC1A1, SLC12A2, TEK, VDR, VEGFA, TRPV1, SLIT2, SLC12A5

Score 0.1 to 0.3 (1):
- LGI1 (leucine rich glioma inactivated 1)

Score below 0.1, mostly text-mined (5):
- ADAM22 (ADAM metallopeptidase domain 22)
- RELN (reelin)
- KCNAB1 (potassium voltage-gated channel subfamily A regulatory beta subunit 1)
- ADAM23 (ADAM metallopeptidase domain 23)
- MICAL1 (microtubule associated monooxygenase, calponin and LIM domain containing 1)

Disease: Epilepsy, Lateral Temporal
UMLS: C0393682
